G38663NM
Homo sapiens, Enrichr library GlyGen Glycosylated Proteins 2022

Set type: proteins carrying a glycan
Resource: https://www.glygen.org/

Genes (74):
ACE, ADAMDEC1, ADGRF5, ADGRG6, ALCAM, ANGPTL6, ANPEP, APOD, APOH, ART4, C5, CACNA2D1, CD109, CD163, CDH2, CHL1, CRHBP, DPP4, ERAP2, F2, FCGBP, FETUB, GGT1, GP5, GPLD1,
HEG1, HOXB3, IGDCC4, IGF2R, IGFBP3, IL1R2, IL1RAP, IL6ST, ITIH2, KLKB1, KNG1, KRT9, LAMA2, LAMB1, LAMP1, LEPR, LRP1, MAN2A1, MARCO, MEGF8, MERTK, MGAM, MRC1, MSLN, NAGLU,
NTRK2, OLFM2, PCDH9, PDGFRB, PECAM1, PLD4, PLTP, PLXNB1, PLXNB2, PTPRC, PTPRK, RELN, SEMA4B, SEMA4D, SEMA7A, SERPING1, SVEP1, TEK, TGFBR2, TNC, TNN, TNXB, TXNDC15, VASN
